GO term: actin crosslink formation
Species: Xenopus tropicalis
Database: Gene Ontology annotations
Description: The process in which two or more actin filaments are connected together by proteins that act as crosslinks between the filaments. The crosslinked filaments may be on the same or differing axes.
Identifier: GO:0051764
Synonyms: actin crosslinking; formation of actin crosslink
Parent terms: is a actin filament organization
Aspect: biological process
Evidence codes: IBA biological aspect of ancestor

Genes annotated directly: involved in, IBA (9):
baiap2, baiap2l1, baiap2l2, dpysl3, gas2, gas2l1, gas2l2, gas2l3, LOC100485322
